Organism: Homo sapiens
Source: DisGeNET, all sources
Class: Disease or Syndrome

Score 0.1 to 0.3 (18):
BIRC3 APOE BCL2 BCL6 CYBA CYBB EWSR1 HLA-DRB1 IGH NCF2 NCF4 WT1 BCL10 MALT1 PTPN22 FOXP1 CYBC1 NCF1

Score below 0.1, mostly text-mined (1):
SMUG1

Disease: Mediastinal lymphadenopathy
UMLS: C0520743
